Structure: chemosensory neuron
Species: Caenorhabditis elegans
Database: WormBase anatomy annotations
Description: neuron that senses soluable chemicals
Identifier: WBbt:0005837
Parent terms: is a sensory neuron
Child terms with annotated genes: IL2 neuron (1025); ADF (1013); ADL (913); ASE (2385); ASG (980); ASH (923); ASI (994); ASJ (881); ASK (920); PHA (691); PHB (740)
Further genes annotated only to more specific terms: 4513

Genes expressed here (8):
- gtr-1 (G_PROTEIN_RECEP_F1_2 domain-containing protein): WBPaper00042213
- ins-35 (INSulin related): WBPaper00049183
- kqt-3 (Potassium voltage-gated channel subfamily KQT member 1): WBPaper00025059
- lin-52 (Protein lin-52): partial, WBPaper00031532
- nhr-41 (Nuclear Hormone Receptor family;Nuclear hormone receptor E75;Nuclear receptor): WBPaper00006412
- nhr-6 (Nuclear hormone receptor family member nhr-6): WBPaper00006412
- odr-4 (Odorant response abnormal protein 4): WBPaper00003063
- oxy-5 (uncharacterized protein): WBPaper00037883
